nervous system disorder
Homo sapiens, GenCC gene-disease validity submissions

Identifier: MONDO:0005071

Genes (3):
- TOMM70 (translocase of outer mitochondrial membrane 70): limited (autosomal dominant, Ambry Genetics)
- SKOR2 (SKI family transcriptional corepressor 2): limited (autosomal recessive, Ambry Genetics)
- TMEM92 (transmembrane protein 92): limited (autosomal recessive, Ambry Genetics)
